Organism: Homo sapiens
Source: miEAA, NPInter mature

microRNAs (30):
hsa-miR-1270 hsa-miR-380-3p hsa-miR-20b-3p hsa-miR-656-3p hsa-miR-190a-5p hsa-miR-362-3p hsa-miR-2115-3p hsa-miR-3145-3p hsa-miR-4323 hsa-miR-526b-3p hsa-miR-329-3p hsa-miR-410-3p hsa-miR-1225-3p hsa-miR-615-3p hsa-miR-425-3p hsa-miR-4311 hsa-miR-150-3p hsa-miR-3198 hsa-miR-514b-3p hsa-miR-4286 hsa-miR-183-3p hsa-miR-190b-5p hsa-miR-1279 hsa-miR-466 hsa-miR-516b-3p
hsa-miR-514a-3p hsa-miR-633 hsa-miR-627-5p hsa-miR-620 hsa-miR-29a-3p

microRNA set: BEX4
